Organism: Rattus norvegicus
Source: Gene Ontology annotations
Aspect: cellular component
Evidence codes: IEA electronic annotation; ISO sequence orthology

Genes annotated directly (1):
- Dnah9 (dynein, axonemal, heavy chain 9): located in, IEA; ISO

GO term: distal portion of axoneme
The portion of the axoneme that is close to the tip of the cilium.
Identifier: GO:0120135
Synonyms: distal part of axoneme
Parent terms: is a cellular anatomical structure; part of axoneme
